# nephric duct formation (GO:0072179)

Organism: Homo sapiens
Source: miEAA, GO Annotations indirect mature

microRNAs (35):
hsa-miR-1-3p, hsa-miR-10b-5p, hsa-miR-1207-5p, hsa-miR-1237-5p, hsa-miR-132-3p, hsa-miR-1321, hsa-miR-2277-5p, hsa-miR-24-3p, hsa-miR-27a-3p, hsa-miR-29b-3p, hsa-miR-3148, hsa-miR-3184-5p, hsa-miR-423-5p, hsa-miR-4270, hsa-miR-4441, hsa-miR-4488, hsa-miR-4649-5p, hsa-miR-4688, hsa-miR-4697-5p, hsa-miR-4739, hsa-miR-4756-5p, hsa-miR-4763-3p, hsa-miR-486-3p, hsa-miR-5090, hsa-miR-570-3p,
hsa-miR-6721-5p, hsa-miR-6729-5p, hsa-miR-6743-5p, hsa-miR-6754-5p, hsa-miR-6775-5p, hsa-miR-6805-5p, hsa-miR-7106-5p, hsa-miR-744-5p, hsa-miR-766-5p, hsa-miR-92a-3p
